# establishment of mitochondrion localization

Organism: Homo sapiens
Source: Gene Ontology annotations
Aspect: biological process
Evidence codes: IEA electronic annotation; ISS sequence or structural similarity

The directed movement of the mitochondrion to a specific location.

Genes annotated directly (3):
- FEZ1 (fasciculation and elongation protein zeta 1): involved in, IEA
- MYO19 (myosin XIX): involved in, IEA
- MARK1 (microtubule affinity regulating kinase 1): involved in, ISS (has end location dendrite); IEA

Further genes annotated to more specific terms (33):
- ACTR10 (actin related protein 10)
- ARMC10 (armadillo repeat containing 10)
- ARMCX1 (armadillo repeat containing X-linked 1)
- ARMCX2 (armadillo repeat containing X-linked 2)
- ARMCX3 (armadillo repeat containing X-linked 3)
- ARMCX6 (armadillo repeat containing X-linked 6)
- EPCIP (exosomal polycystin 1 interacting protein)
- HDAC6 (histone deacetylase 6)
- HIF1A (hypoxia inducible factor 1 subunit alpha)
- HSBP1 (heat shock factor binding protein 1)
- KIF1B (kinesin family member 1B)
- KIF5A (kinesin family member 5A)
- KIF5B (kinesin family member 5B)
- KIF5C (kinesin family member 5C)
- KIFBP (kinesin family binding protein)
- KIFC2 (kinesin family member C2)
- LRPPRC (leucine rich pentatricopeptide repeat containing)
- MAP1S (microtubule associated protein 1S)
- MAPT (microtubule associated protein tau)
- MGARP (mitochondria localized glutamic acid rich protein)
- NEFH (neurofilament heavy chain)
- NEFL (neurofilament light chain)
- OPA1 (OPA1 mitochondrial dynamin like GTPase)
- PKD1 (polycystin 1, transient receptor potential channel interacting)
- RHOT1 (ras homolog family member T1)
- RHOT2 (ras homolog family member T2)
- SPAST (spastin)
- SYBU (syntabulin)
- TRAK1 (trafficking kinesin protein 1)
- TRAK2 (trafficking kinesin protein 2)
- UBB (ubiquitin B)
- UXT (ubiquitously expressed prefoldin like chaperone)
- WASF1 (WASP family member 1)

Identifier: GO:0051654
Synonyms: establishment of mitochondria localization; establishment of mitochondrion localisation; mitochondria positioning; mitochondrial migration; mitochondrion positioning
Parent terms: is a mitochondrion localization; is a establishment of organelle localization
Child terms with annotated genes: mitochondrion migration along actin filament (1); establishment of mitochondrion localization, microtubule-mediated (31); mitocytosis (2)
